Organism: Caenorhabditis elegans
Source: Gene Ontology annotations
Aspect: biological process
Evidence codes: IBA biological aspect of ancestor

Genes annotated directly (1):
- F46B6.6 (Tr-type G domain-containing protein): involved in, IBA

GO term: mitochondrial translational initiation
The process preceding formation of the peptide bond between the first two amino acids of a protein in a mitochondrion. This includes the formation of a complex of the ribosome, mRNA, and an initiation complex that contains the first aminoacyl-tRNA.
Identifier: GO:0070124
Synonyms: mitochondrial translation initiation
Parent terms: is a translational initiation; part of mitochondrial translation
